Organism: Homo sapiens
Source: Harmonizome dataset HMDB Metabolites of Enzymes
Set type: metabolite
Association: protein-metabolite associations by manual literature curation
Measurement: association by literature curation

Genes (34):
PNLIP, CPT1B, CEL, DGAT2, PNPLA3, LPL, CD36, APOC3, APOA1, MOGAT2, SLC27A1, APOA5, DGAT1, PLB1, PNLIPRP2, MOGAT1, CPT1A, CPT2, LIPG, PNLIPRP1, LIPC, PNPLA4, APOA4, CES1, MTTP,
APOE, APOB, LIPE, P4HB, MOGAT3, MGLL, LIPA, CETP, LIPF

Gene list: TG(18:3(6Z,9Z,12Z)/22:1(13Z)/22:2(13Z,16Z))
Link: http://www.hmdb.ca/metabolites/HMDB53031
